Organism: Homo sapiens
Source: Probes & Drugs

Targets (7):
- GAA (alpha glucosidase): biochemical pActivity 4.5
- NPC1 (NPC intracellular cholesterol transporter 1): biochemical pActivity 6.35
- PDLIM7 (PDZ and LIM domain 7): cellular pActivity 4.36
- PHKA2 (phosphorylase kinase regulatory subunit alpha 2): biochemical pActivity 4.9
- PKM (pyruvate kinase M1/2): biochemical pActivity 4.55
- RAB9A (RAB9A, member RAS oncogene family): biochemical pActivity 6.9
- RORC (RAR related orphan receptor C): biochemical pActivity 5.15

Compound: PD228362
